Organism: Mus musculus
Source: TransmiR v3, ChIP-seq

Level 1: binding at a predicted promoter (1):
mmu-mir-6236

Transcription factor: Mbd1 (methyl-CpG binding domain protein 1)
